# negative regulation of protein import into nucleus

Organism: Danio rerio
Source: Gene Ontology annotations
Aspect: biological process
Evidence codes: IDA direct assay

Any process that stops, prevents, or reduces the frequency, rate or extent of the movement of proteins from the cytoplasm into the nucleus.

Genes annotated directly (1):
- nkd1 (NKD inhibitor of WNT signaling pathway 1): acts upstream of or within, IDA PMID:21490931

Identifier: GO:0042308
Synonyms: down regulation of protein import into nucleus; down-regulation of protein import into nucleus; downregulation of protein import into nucleus; negative regulation of protein import into cell nucleus; negative regulation of protein transport from cytoplasm to nucleus; negative regulation of protein-nucleus import
Parent terms: is a regulation of protein import into nucleus; is a negative regulation of nucleocytoplasmic transport; is a negative regulation of intracellular protein transport; is a negative regulation of protein localization to nucleus
Regulates: negatively regulates protein import into nucleus
